Organism: Mus musculus
Source: Mouse Genome Informatics, Mammalian Phenotype annotations of single-gene genotypes

Genes whose perturbation gives this phenotype (1):
- Plxnd1 (plexin D1): Plxnd1<b2b553Clo>/Plxnd1<b2b553Clo>

Phenotype: atrium cyst
presence of one or more abnormal membranous sacs in any portion of the paired upper chambers of the heart
Identifier: MP:0011681
Synonyms: atrial cyst; atrial cysts; atrium cysts; cystic atria; cystic atrium
Parent terms: is a abnormal heart atrium morphology; is a abnormal cyst
